Phenotype: prevertebral ganglia hyperplasia
Species: Mus musculus
Database: Mouse Genome Informatics, Mammalian Phenotype annotations of single-gene genotypes
Description: increase in the number of normal cells in normal arrangement in the prevertebral ganglia, typically resulting in increased size
Identifier: MP:0001010
Synonyms: hyperplastic prevertebral ganglia
Parent terms: is a abnormal prevertebral ganglion morphology

Genes whose perturbation gives this phenotype (1):
- Nf1 (neurofibromin 1): Nf1<tm1Fcr>/Nf1<tm1Fcr> PMID:7926784
